Disease: peroxisome biogenesis disorder 10B
Species: Saccharomyces cerevisiae S288C
Database: Alliance of Genome Resources disease annotations
Description: A peroxisomal biogenesis disorder that is characterized by the overlapping phenotypes of neonatal adrenoleukodystrophy and infantile Refsum disease and that has material basis in compound heterozygous mutation in the PEX3 gene on chromosome 6q24.
Identifier: DOID:0081440
Synonyms: PBD10B
Parent terms: is a autosomal recessive disease; is a peroxisomal biogenesis disorder
Evidence codes: IEA electronic annotation

Associated genes (1):
- PEX3 (Pex3p): implicated via orthology, IEA based on PEX3 (Hsa)
